Organism: Homo sapiens
Source: Harmonizome dataset GeneRIF Biological Term Annotations
Set type: biological term
Association: gene-biological term associations from literature-supported statements describing functions of genes
Measurement: association by literature curation

Genes (12):
TNFRSF18, NPY, CCND1, MUC2, CYP3A5, KRAS, TAGAP, MMP9, CYP2E1, VIP, UCHL1, CYP2C8

Set: sigmoid
